microtubule polymerization
Danio rerio, Gene Ontology annotations

The addition of tubulin heterodimers to one or both ends of a microtubule.

Identifier: GO:0046785
Synonyms: microtubule assembly
Parent terms: is a microtubule polymerization or depolymerization; is a protein polymerization; is a supramolecular fiber organization
Child terms with annotated genes: microtubule nucleation (9)
Aspect: biological process
Evidence codes: IBA biological aspect of ancestor; IEA electronic annotation

Genes annotated directly (3):
- ckap5 (cytoskeleton associated protein 5): involved in, IEA
- tppp2 (tubulin polymerization-promoting protein family member 2): involved in, IEA; IBA
- tppp3 (tubulin polymerization-promoting protein family member 3): involved in, IEA; IBA

Further genes annotated to more specific terms (9):
slain2 clasp2 cep192 haus2 zgc:66447 ndel1a ndel1b tubgcp3 mzt1
